channel activity
Homo sapiens, Harmonizome dataset GO Molecular Function Annotations 2023

Catalysis of energy-independent facilitated diffusion, mediated by passage of a solute through a transmembrane aqueous pore or channel. Stereospecificity is not exhibited but this transport may be specific for a particular molecular species or class of molecules. (Gene Ontology, GO_0015267)

Link: http://amigo.geneontology.org/amigo/term/GO:0015267
Set type: molecular function
Association: gene-molecular function associations from curated gene annotations
Measurement: association by literature curation

Genes (53):
- RHBG (Rh family B glycoprotein)
- RHCG (Rh family C glycoprotein)
- AQP3 (aquaporin 3 (Gill blood group))
- CHRNG (cholinergic receptor nicotinic gamma subunit)
- TNPO1 (transportin 1)
- AQP4 (aquaporin 4)
- CHRNB1 (cholinergic receptor nicotinic beta 1 subunit)
- BCL2 (BCL2 apoptosis regulator)
- KCNK3 (potassium two pore domain channel subfamily K member 3)
- CHRNB3 (cholinergic receptor nicotinic beta 3 subunit)
- SCNN1G (sodium channel epithelial 1 subunit gamma)
- TMEM266 (transmembrane protein 266)
- AQP10 (aquaporin 10)
- AQP7 (aquaporin 7)
- TRPA1 (transient receptor potential cation channel subfamily A member 1)
- AQP12A (aquaporin 12A)
- AQP9 (aquaporin 9)
- AQP11 (aquaporin 11)
- LOC100509620
- GSDMA (gasdermin A)
- AQP1 (aquaporin 1 (Colton blood group))
- AQP12B (aquaporin 12B)
- BCL2A1 (BCL2 related protein A1)
- ASIC4 (acid sensing ion channel subunit family member 4)
- AQP7P3 (aquaporin 7 pseudogene 3)
- RHAG (Rh associated glycoprotein)
- CHRNA1 (cholinergic receptor nicotinic alpha 1 subunit)
- SLC12A2 (solute carrier family 12 member 2)
- BAX (BCL2 associated X, apoptosis regulator)
- GSDMD (gasdermin D)
- TMEM120B (transmembrane protein 120B)
- TRPM5 (transient receptor potential cation channel subfamily M member 5)
- TMEM120A (transmembrane protein 120A)
- RHCE (Rh blood group CcEe antigens)
- AQP5 (aquaporin 5)
- PDPN (podoplanin)
- MCUB (mitochondrial calcium uniporter dominant negative subunit beta)
- MCL1 (MCL1 apoptosis regulator, BCL2 family member)
- SLC12A6 (solute carrier family 12 member 6)
- TRPV2 (transient receptor potential cation channel subfamily V member 2)
- RHD (Rh blood group D antigen)
- P2RX6 (purinergic receptor P2X 6)
- AQP2 (aquaporin 2)
- PRF1 (perforin 1)
- MPV17 (mitochondrial inner membrane protein MPV17)
- SLC12A7 (solute carrier family 12 member 7)
- GSDME (gasdermin E)
- SLC12A4 (solute carrier family 12 member 4)
- P2RX5 (purinergic receptor P2X 5)
- CHRNA7 (cholinergic receptor nicotinic alpha 7 subunit)
- AQP6 (aquaporin 6)
- AQP8 (aquaporin 8)
- SLC14A1 (solute carrier family 14 member 1 (Kidd blood group))
